Transcription factor: IRF7 (interferon regulatory factor 7)
Species: Homo sapiens
Database: ChEA3 tissue library, fibroblast
Content: genes co-expressed with the factor in samples of this tissue

Co-expressed genes (300):
OAS1 MX2 ISG15 IFI6 HELZ2 IFIH1 CMPK2 MX1 IFIT1 TAP1 HERC6 RIGI IFIT3 HERC5 IFI35 OAS3 OAS2 OASL LY6E IFI44 PLSCR1 BATF2 RSAD2 ISG20 IFIT2
SLC15A3 SHFL HLA-E TAP2 EPSTI1 SAMHD1 ZNFX1 HES4 BST2 LAP3 IFITM1 USP18 SAMD9L PARP12 DDX60 IFI27 WARS1 UNC93B1 DTX3L HLA-F OGFR PARP10 TYMP GBP1 TRIM25
CXCL11 SAMD9 THEMIS2 DHX58 GBP4 PML ETV7 TNFSF10 CEBPB IDO1 PLEKHA4 SECTM1 TRIM21 TDRD7 IL4I1 CIMAP1B GSN CCL3 APOL2 SOCS1 GSDMD GMPR IRF9 PARP14 PRKD2
CXCL10 LGALS9 CCL8 MT3 RBCK1 STAT1 XXBAC-BPG246D15.9 GPR84 HLA-C APOL1 TRIM14 CTSS IFNB1 IFIT1B KLF4 HLA-H APOL6 RNF213 CCL3L3 XAF1 PLAAT2 IFI44L CD81 MOV10 LGALS3BP
NFKB2 IFNL1 RIPK1 GRINA UBE2L6 ZC3HAV1 TRBV4-3 KRTAP21-2 MMP17 NLRC5 NEURL3 UNC93B2 PARP9 ACTG1P4 CMTR1 CCL5 NEUROG1 HBA1 CCNA1 ICAM1 CYBA HLA-P MT4 COTL1P2 RELB
HBA2 C11orf96 TNIP1 HLA-B GRN KRTAP13-1 CCL3L1 COXFA4L3 PLAAT4 MFSD12 KRTAP19-5 RNF31 DDX60L ZGPAT KRT84 GHDC MYD88 APOL3 PFKFB3 ACTG1P12 CLCN7 GBP7 ARID5A DLL1 CLEC11A
CRYBA2 IRF1 RTP4 HIP1R ADAR ATF3 NAPA PIM3 PSMB8 HIGD1AP1 H2BP1 RP11-432M8.8 IFI30 IL6 CCL2 CCL4L2 IL6STP1 ARRDC2 KRT2 SDF4 PRB1 H1-10 AC009065.1 AGRN RP11-432M8.9
VSIG10L ZMYND15 ARL8A RP11-431K24.2 KRTAP15-1 EIF1P6 CYP2A13 ETF1P3 CDC42P2 TMEM140 C8B RNF19B KRT27 LEMD2 CDC42EP5 CD7 HLA-K GJD3 AC105399.2 PXT1 TSKU TP53I13 RP11-265D19.6 RING1 ZC3H12A
IL33 ANKRD33 MRPS21P1 AC007041.2 RP11-361A23.2 RTL1 RP11-342F17.2 PMAIP1 HBM HLA-A HBZP1 CDV3P1 RP11-432M8.13 RPL18AP14 CD55 TSC22D4 GEM RP4-738P11.3 PSMB9 RP11-570P14.1 RP11-344N17.11 CSRNP1 GAPDHP48 HLA-W RP11-697E2.7
SLC25A28 TMC5 CD68 SPSB1 POU5F1P3 IFITM3 KRTAP20-2 EVA1B PTCHD3P2 SBNO2 RELA ZNF282 CYP2D6 H2AC3P UBALD1 CYCSP22 AC005943.2 UBA7 RPL13P12 PYGB TRIM22 SRC RPL31P28 MED25 TRANK1
SP100 EIF4A2P4 VDAC1P11 NECTIN2 IFITM4P ABCD1 AC092578.1 LONRF2P1 OAF CTD-2213F21.1 ITPRIP ACTBP2 ADRM1 IFI16 STX5 RP11-700P18.1 IL15RA RNF149 SQSTM1 INTS15 C6orf15 NUCB1 TMIGD3 AC139143.2 NOD2
ZNF787 PLEKHM2 CD274 ISOC2 TLE5 MAP2K2 CXCL3 SHISA5 CTD-2022H16.3 SLC39A14 NEURL2 SLC16A3 CXCL8 CFL1P2 DDRGK1 STAT3 SLC6A3 RP11-589C21.2 ATP6V0C ACP2 HEXIM1 MAFK ELF1 KCTD5 RBMS2P1
